Organism: Homo sapiens
Source: miEAA, NPInter mature

microRNAs (33):
hsa-miR-126-3p, hsa-miR-1297, hsa-miR-1306-3p, hsa-miR-141-3p, hsa-miR-19a-3p, hsa-miR-19b-1-5p, hsa-miR-200a-3p, hsa-miR-204-5p, hsa-miR-211-5p, hsa-miR-223-3p, hsa-miR-26a-2-3p, hsa-miR-26b-3p, hsa-miR-300, hsa-miR-3157-5p, hsa-miR-335-3p, hsa-miR-376a-3p, hsa-miR-376b-3p, hsa-miR-381-3p, hsa-miR-4263, hsa-miR-4289, hsa-miR-4310, hsa-miR-449c-3p, hsa-miR-452-3p, hsa-miR-493-3p, hsa-miR-505-3p,
hsa-miR-548s, hsa-miR-548u, hsa-miR-554, hsa-miR-579-3p, hsa-miR-603, hsa-miR-618, hsa-miR-664a-3p, hsa-miR-935

microRNA set: C12orf23
